Organism: Mus musculus
Source: TISSUES (Jensen lab), knowledge channel; confidence from 1 to 5
Aspect: BrendaTissueOBO

Genes annotated directly: confidence 4, UniProtKB-RC (7):
Csnk1g3, Got2, Gtpbp1, Hdhd2, Mitf, Pdcd11, Rnf216

Term: melanocyte
An epidermal cell that produces melanin.
Identifier: BTO:0000847
Parent terms: is a epidermal cell
